# LIN28A (lin-28 RNA binding posttranscriptional regulator A)

Organism: Homo sapiens
Source: ChEA3, GTEx co-expression library
Content: the 300 genes whose expression follows the factor's most closely across GTEx samples

Co-expressed genes (300):
NUTM1 OR2H1 GOLGA2P9 C16orf96 TBC1D28 FAM221B CCDC27 CHCT1 C16orf90 FNDC11 LINC01471 CIBAR1P2 CCDC182 GOLGA6L7 CCDC116 FIMP1 RGSL1 SPACA1 FAM186B TULP2 CPA5 LYZL2 PFN4 TBATA CCDC87
RNF148 LYZL4 FBXO24 DDI1 SPACA4 CFAP184 SUN5 YBX2 CATSPER4 SPATA31G1 DSCR9 ACRV1 PRKACG DEUP1 CASC16 PCSK4 BTG4 CCER1 SPATA31F1 CCDC89 TSBP1 CALR3 EQTN TEX38 ACRBP
TEKT3 LRRC74A TMEM270 TSGA13 ERVW-1 ACR ACTL7B MARCHF11 LYZL1 TMEM210 ODF2 LINC01095 GARIN5B TEKTL1 PRSS54 ERICH2 FAM217A SOX30 LINC02901 CIMIP4 SPMAP2 TEX51 UBL4B LINC00917 GARIN1B
PCYT2 LRRC18 FTMT CSMD2-AS1 LINC00927 ADAM29 LINC01191 GGN IZUMO2 ROPN1 PDHA2 IRGC SSMEM1 GK2 SPACA3 LRIT1 SMKR1 DAB1-AS1 CFAP97D1 C1orf56 SPATA19 LEF1-AS1 KLHL10 SPACA7 RPL10L
CCT8L2 EFCAB6 TCP10L MARCHF10 CNBD2 LINC00658 H1-7 C12orf42 SUN3 CCDC185 GTSF1 DRC10 ZPBP PABPC3 FANCD2OS TTLL13 TSKS LINC00347 ROPN1L PHF7 PIPSL TMCO2 SMIM2 TPD52L3 RNF133
ROPN1B ABHD1 LRWD1 ACTRT3 BOD1L2 TTLL10 CABYR TSACC SYCE3 CCDC158 TBC1D21 SEPTIN12 MAEL INSL6 PROCA1 SPATA33 LINC01304 FAM186A AGBL5 FER1L5 SPATA31D1 LINC01744 ADAM30 PRSS55 SLCO6A1
C9orf43 PAPOLB IGSF11-AS1 C1orf167 BPIFA3 ACTL7A ACTL10 C16orf95 CCDC42 DRICH1 IL13 HDGFL1 C9orf153 MROH5 ZNRF4 TCP11 RSPH6A SPATA46 ADAM32 LINC02583 CATSPERD NT5C1B TTC29 DRC5 RBMXL2
SMG7-AS1 RGPD4-DT IZUMO4 ATP1A4 IQCF3 PDCL2 RBAKDN HSF2BP C11orf65 CMTM2 PPP1R2B LINC00642 LINC01553 SPATA31J1 TMEM239 SPATA4 LRRC36 ZBTB20-AS1 SRRM5 ZC3H11D TBC1D3P2 COX8C DSCR8 PRPS1L1 TMEM191C
RFPL3S ADAD1 ACTRT2 LRRC27 CATSPERZ PHACTR2-AS1 WDR87 LINC00567 CETN1 ERICH6 CIMIP2A STPG3 RNF113B SPATA31D3 C20orf141 SAXO1 MISFA TTC21A MIR663AHG CATSPERT PIH1D2 TMEM225B FAM170A SPATA17 SAXO5
KCNU1 DNAAF8 FAM47B LINC00851 PGK2 RNF32 ZFAND4 NUP210L SPATA32 COX7B2 OAZ3 AXDND1 PWRN2 C4orf17 MROH2B CDIPTOSP SLC9B1 KDM4D CLPB FREY1 TEKT5 TBL2 PRR30 ALKBH7 SPATS1
IQCF1 KIF2B DYNLRB2 LINC00635 REC114 GTSF1L RIBC2 FAM238A DNAJB8 PRMT5-AS1 GALNTL5 SPATA16 RNF151 SPATA42 PACRG-AS2 CATSPERG TEX56P TMEM95 SHCBP1L CCDC136 TXNDC2 CT62 FSCB CCDC196 CFAP206
AKAP3 BRDT PPM1G LINC02395 LCA5L MCHR2-AS1 PPP3R2 COX6B2 SPATA31D5P GARIN5A LEMD1 HMGB4 CFAP107 ACTL9 TTC23L SPA17 CCDC157 CFAP53 SRRM2-AS1 LINC02401 LINC00687 DNAJB8-AS1 RUVBL2 ODAD4 LINC03156
